Organism: Homo sapiens
Source: Harmonizome dataset TISSUES Experimental Tissue Protein Expression Evidence Scores
Set type: tissue
Association: protein-tissue associations by integrating evidence from experimental studies
Measurement: association by data aggregation

Genes (145):
- RPL39 (ribosomal protein L39)
- MDH1 (malate dehydrogenase 1)
- SRP14 (signal recognition particle 14)
- RTN4 (reticulon 4)
- RTN3 (reticulon 3)
- PGAM4 (phosphoglycerate mutase family member 4)
- JUND (JunD proto-oncogene, AP-1 transcription factor subunit)
- CLU (clusterin)
- RPS15A (ribosomal protein S15a)
- SCG5 (secretogranin V)
- TERF2IP (TERF2 interacting protein)
- RPL41 (ribosomal protein L41)
- SARAF (store-operated calcium entry associated regulatory factor)
- SPOCK1 (SPARC (osteonectin), cwcv and kazal like domains proteoglycan 1)
- PDE6H (phosphodiesterase 6H)
- ATP6V0E2 (ATPase H+ transporting V0 subunit e2)
- RETSAT (retinol saturase)
- NME2 (NME/NM23 nucleoside diphosphate kinase 2)
- NUP210L (nucleoporin 210 like)
- RPL34 (ribosomal protein L34)
- RPL32 (ribosomal protein L32)
- RPL30 (ribosomal protein L30)
- COXFA4 (cytochrome c oxidase associated subunit FA4)
- NDUFA1 (NADH:ubiquinone oxidoreductase subunit A1)
- ASMT (acetylserotonin O-methyltransferase)
- PLEKHB1 (pleckstrin homology domain containing B1)
- SNAP25 (synaptosome associated protein 25)
- ATP1B2 (ATPase Na+/K+ transporting subunit beta 2)
- RPL27A (ribosomal protein L27a)
- PGAM1 (phosphoglycerate mutase 1)
- SELENOW (selenoprotein W)
- EML6 (EMAP like 6)
- CHGB (chromogranin B)
- GFAP (glial fibrillary acidic protein)
- RPLP1 (ribosomal protein lateral stalk subunit P1)
- TMA7 (translation machinery associated 7 homolog)
- EEF2 (eukaryotic translation elongation factor 2)
- TUBA4A (tubulin alpha 4a)
- RPS27A (ribosomal protein S27a)
- HSP90AA1 (heat shock protein 90 alpha family class A member 1)
- HSPA8 (heat shock protein family A (Hsp70) member 8)
- TTR (transthyretin)
- USP48 (ubiquitin specific peptidase 48)
- RPS7 (ribosomal protein S7)
- RPS6 (ribosomal protein S6)
- RPS9 (ribosomal protein S9)
- RPL24 (ribosomal protein L24)
- RPL27 (ribosomal protein L27)
- HTRA1 (HtrA serine peptidase 1)
- RCVRN (recoverin)
- TPT1 (tumor protein, translationally-controlled 1)
- CADM1 (cell adhesion molecule 1)
- APLP2 (amyloid beta precursor like protein 2)
- COX8A (cytochrome c oxidase subunit 8A)
- NGRN (neugrin, neurite outgrowth associated)
- COX7A2 (cytochrome c oxidase subunit 7A2)
- RPS13 (ribosomal protein S13)
- RPS11 (ribosomal protein S11)
- RPS15 (ribosomal protein S15)
- RPS18 (ribosomal protein S18)
- PTPRN (protein tyrosine phosphatase receptor type N)
- EIF4A2 (eukaryotic translation initiation factor 4A2)
- PARK7 (Parkinsonism associated deglycase)
- CKB (creatine kinase B)
- APMAP (adipocyte plasma membrane associated protein)
- TMSB4XP8 (TMSB4X pseudogene 8)
- HSP90AB1 (heat shock protein 90 alpha family class B member 1)
- STXBP1 (syntaxin binding protein 1)
- SPARCL1 (SPARC like 1)
- ATP5PB (ATP synthase peripheral stalk-membrane subunit b)
- GABARAPL2 (GABA type A receptor associated protein like 2)
- GNGT1 (G protein subunit gamma transducin 1)
- MYL6B (myosin light chain 6B)
- CALM2 (calmodulin 2)
- RPS23 (ribosomal protein S23)
- RPS28 (ribosomal protein S28)
- RPS29 (ribosomal protein S29)
- TMSB4X (thymosin beta 4 X-linked)
- COX6A1 (cytochrome c oxidase subunit 6A1)
- PEBP1 (phosphatidylethanolamine binding protein 1)
- PFKM (phosphofructokinase, muscle)
- SERINC1 (serine incorporator 1)
- OAZ1 (ornithine decarboxylase antizyme 1)
- RPL8 (ribosomal protein L8)
- RPL9 (ribosomal protein L9)
- RPL6 (ribosomal protein L6)
- RPL4 (ribosomal protein L4)
- LAPTM4B (lysosomal protein transmembrane 4 beta)
- FTH1 (ferritin heavy chain 1)
- GRTP1 (growth hormone regulated TBC protein 1)
- RPS25 (ribosomal protein S25)
- RPS24 (ribosomal protein S24)
- CALM1 (calmodulin 1)
- BEX1 (brain expressed X-linked 1)
- SYT4 (synaptotagmin 4)
- RPL17P9 (ribosomal protein L17 pseudogene 9)
- MAP1B (microtubule associated protein 1B)
- BEX3 (brain expressed X-linked 3)
- TSPAN13 (tetraspanin 13)
- TUBA1A (tubulin alpha 1a)
- YWHAQ (tyrosine 3-monooxygenase/tryptophan 5-monooxygenase activation protein theta)
- MXRA7 (matrix remodeling associated 7)
- SERPINI1 (serpin family I member 1)
- CDCA3 (cell division cycle associated 3)
- ENO2 (enolase 2)
- PCBP4 (poly(rC) binding protein 4)
- RPL37A (ribosomal protein L37a)
- SOD1 (superoxide dismutase 1)
- B2M (beta-2-microglobulin)
- PSAP (prosaposin)
- NEFL (neurofilament light chain)
- NEFH (neurofilament heavy chain)
- AMPD2 (adenosine monophosphate deaminase 2)
- PRDX1 (peroxiredoxin 1)
- RBP3 (retinol binding protein 3)
- TPH1 (tryptophan hydroxylase 1)
- LRTM1 (leucine rich repeat transmembrane protein 1)
- RBFOX2 (RNA binding fox-1 homolog 2)
- NDUFB4 (NADH:ubiquinone oxidoreductase subunit B4)
- SPON2 (spondin 2)
- MYL6 (myosin light chain 6)
- GRP (gastrin releasing peptide)
- EIF1 (eukaryotic translation initiation factor 1)
- RPS3A (ribosomal protein S3A)
- HMGN3 (high mobility group nucleosomal binding domain 3)
- CD63 (CD63 molecule)
- CHCHD2P9 (coiled-coil-helix-coiled-coil-helix domain containing 2 pseudogene 9)
- TOMM7 (translocase of outer mitochondrial membrane 7)
- H3-5 (H3.5 histone)
- ATP5F1A (ATP synthase F1 subunit alpha)
- APOD (apolipoprotein D)
- CHN2 (chimerin 2)
- CPE (carboxypeptidase E)
- HSPB8 (heat shock protein family B (small) member 8)
- TMEM59 (transmembrane protein 59)
- ACLY (ATP citrate lyase)
- SKP1 (S-phase kinase associated protein 1)
- ERP29 (endoplasmic reticulum protein 29)
- DDX5 (DEAD-box helicase 5)
- UBB (ubiquitin B)
- UBC (ubiquitin C)
- ARL6IP5 (ARF like GTPase 6 interacting protein 5)
- ARL6IP1 (ARL6 interacting reticulophagy regulator 1)
- NDFIP1 (Nedd4 family interacting protein 1)
- SERPINF1 (serpin family F member 1)

Set: epithalamus
The caudal part of the roof and the adjoining lateral walls of the third ventricle of the diencephalon, comprising the habenular nuclei and their commissure, pineal body, and commissure of the epithalamus. (BRENDA Tissue and Enzyme Source Ontology, BTO_0000175)
